Organism: Rattus norvegicus
Source: Alliance of Genome Resources disease annotations
Evidence codes: IEA electronic annotation

Associated genes (1):
- Alg2 (ALG2, alpha-1,3/1,6-mannosyltransferase): implicated via orthology, IEA based on ALG2 (Hsa)

Disease: congenital myasthenic syndrome 14
A congenital myasthenic syndrome characterized by autosomal recessive inheritance of slowly progressive development of limb-girdle muscle weakness with onset in early childhood that has material basis in homozygous mutation in the ALG2 gene on chromosome 9q22.
Identifier: DOID:0110669
Synonyms: CMS14; CMSTA3; congenital myasthenic syndrome 14, with tubular aggregates; congenital myasthenic syndrome with tubular aggregates 3
Parent terms: is a autosomal recessive disease; is a congenital myasthenic syndrome
